Organism: Homo sapiens
Source: Harmonizome dataset NURSA Protein Complexes
Set type: protein complex
Association: protein-protein complex associations by identification of protein in complex recovered using IP-MS
Measurement: protein complex by immuno-precipitation followed by mass spectrometry

Genes (199):
ACSS1, ACTB, ACTBL2, ACTC1, ACTL6A, AFF1, AFF4, AKAP8, ARHGEF2, BAZ1A, C4B, CAMK1D, CCAR1, CCAR2, CCNT1, CDC42EP4, CDC5L, CDK9, CEP170, CEP55, CKAP5, CLASP2, CNOT1, CTBP2, CTNND1,
DCD, DDB1, DDX17, DDX21, DDX39A, DDX42, DDX46, DDX5, DDX52, DHX9, DKC1, DNM2, DNTTIP1, DSP, EAF1, EAF2, EBNA1BP2, EEF1A2, EFTUD2, EIF4A3, ELL, ELL2, EMSY, EPRS1, EXOSC10,
EXOSC7, FKBP15, FLNA, GATAD2B, GIT1, GTF2I, GTF3C3, HDAC1, HELLS, HNRNPA1, HNRNPC, HNRNPK, HNRNPM, HNRNPU, HRNR, HSP90AA1, HSPA1B, HSPA1L, HSPA4L, HSPA5, HSPA6, HSPA8, HSPA9, HSPB1, HSPD1,
IGFBP3, ILF2, ILF3, IRF2BP1, IRF2BP2, IRF2BPL, KHDRBS1, KIF23, KPNB1, LARS1, LMNA, LOC100130283, LUC7L, LUC7L2, LYAR, MAD1L1, MAGED2, MAP7, MATR3, MED1, MED12, MED13, MED14, MED15, MED16,
MED17, MED20, MED23, MED24, MED25, MED26, MED27, MED29, MED30, MED4, MED8, MIDEAS, MKI67, MLLT1, MLLT3, MPHOSPH9, MTREX, MYG1, NADSYN1, NAT10, NAV2, NDRG1, NOP56, NOP58, NPM1,
NUCLEOLIN, NUMA1, NUP133, NUP153, NUP160, OSBPL7, PARP1, PATL1, PCBP1, PCBP2, PCMTD1, PDXDC1, PHC3, POLDIP3, POLR2A, POLR2B, POLR2C, PRPF19, PRPF40A, PUF60, PWP2, QKI, RACGAP1, RAP1GAP, RAVER1,
RBBP8, RBM10, RBM15, RBM25, RBM28, RBM39, RBMXL1, RFC2, RFC3, RFC4, RIF1, RPL3, RPL4, RPL6, RPLP0, RPRD2, RPS27A, RPS8, SCAF4, SCAF8, SEC16A, SEPTIN2, SEPTIN7, SEPTIN9, SF3B1,
SF3B2, SF3B3, SFPQ, SMARCB1, SPTAN1, TAF6, TARDBP, TBC1D5, TFE3, TOP1, TOP2A, TOP2B, TPR, TRIM28, TRIP13, TUBA1B, TUBA3E, TUBB, TUBB4B, VIM, WDR5, WIZ, YBX1, ZC3HAV1

Gene set: BL8231 (TOP3A)
